# chordoid glioma

Organism: Saccharomyces cerevisiae S288C
Source: Alliance of Genome Resources disease annotations
Evidence codes: IEA electronic annotation

A high grade glioma that is characterized by the presence of epithelioid cells which express GFAP, and mucinous stroma which contains lymphoplasmacytic infiltrates.

Associated genes (1):
- PKC1 (protein kinase C): implicated via orthology, IEA based on PRKCA (Hsa)

Identifier: DOID:3774
Synonyms: chordoid glioma of 3rd ventricle; chordoid glioma of third ventricle; third ventricle chordoid glioma
Parent terms: is a brain glioma; is a cerebral ventricle cancer
